uridine-diphosphatase activity (GO:0045134)
Caenorhabditis elegans, WormEnrichr library Coexpression Predicted GO Molecular Function 2018

Set type: genes predicted for the term from their co-expression with genes already linked to it

Genes (176):
aat-4, abhd-3.2, AC3.5, acaa-2, acl-12, aco-2, acox-1.2, acox-1.4, acox-1.6, alh-11, alh-3, alh-9, amt-4, app-1, argn-1, asp-2, asp-4, asp-5, B0303.11, B0395.3, bcat-1, bli-3, bli-4, C14H10.3, C26B9.5,
C31H5.6, catp-3, ced-7, cept-1, cest-1.1, cest-1.2, cgt-2, cgt-3, coq-8, cpr-6, cpt-2, cpz-2, csq-1, ctsa-1.1, ctsa-2, ctsa-3.1, cyp-33C7, cyp-33C9, cyp-34A5, cyp-34A8, cyp-34A9, cyp-35A2, dhcr-24, dhgd-1, dhod-1,
dhs-3, dyci-1, ech-1.2, ech-5, eelo-2, eif-2A, eif-3.C, elo-1, elo-2, elo-3, elo-6, eppl-1, exc-15, F11F1.1, F13H10.3, F19C7.2, F26H9.5, F32H5.1, F35C8.5, F56F10.1, famk-1, fard-1, fars-1, fat-2, fat-4,
fat-5, fat-6, fbxl-3, fce-1, fshr-1, gba-1, gcp-2.1, gcst-1, ges-1, gfm-1, gldc-1, glna-1, glt-1, gly-3, gly-4, gly-5, gly-8, got-2.2, gpdh-2, gta-1, haf-3, haf-4, haf-9, hmgr-1, hmit-1.3,
hpo-13, hyl-2, imp-2, inx-16, ipgm-1, itr-1, K12H4.7, kcc-1, kdin-1, lgmn-1, mct-3, mig-23, misc-1, mogs-1, mop-25.1, mrp-3, mrp-5, nas-37, nduf-9, nhx-9, nmrk-1, nstp-2, oatr-1, ola-1, ostb-1,
pam-1, pbo-4, pck-2, pcp-1, pcp-2, pcp-3, pdi-3, pept-3, pgp-11, pgp-3, pmt-2, pph-5, ppk-3, pst-1, R07E3.1, R08F11.1, ribo-1, rme-1, sek-4, slc-36.2, slcf-1, spl-1, spl-3, srp-7, T02G5.7,
T16G12.1, T26C5.3, tba-4, tdo-2, tpi-1, tufm-2, ugt-1, ugt-12, ugt-17, ugt-19, ugt-21, ugt-41, ugt-44, ugt-58, ugt-6, ugt-62, ugt-66, vha-16, vha-4, vha-6, vps-41, Y32F6A.4, Y32F6A.5, Y7A5A.1, zipt-2.1,
ZK632.4
